histone H3K4 demethylase activity
Homo sapiens, Harmonizome dataset GO Molecular Function Annotations 2023

Catalysis of the removal of a methyl group from lysine at position 4 of the histone H3 protein. (Gene Ontology, GO_0032453)

Link: http://amigo.geneontology.org/amigo/term/GO:0032453
Set type: molecular function
Association: gene-molecular function associations from curated gene annotations
Measurement: association by literature curation

Genes (9):
- KDM5B (lysine demethylase 5B)
- KDM5A (lysine demethylase 5A)
- KDM1A (lysine demethylase 1A)
- KDM1B (lysine demethylase 1B)
- RIOX1 (ribosomal oxygenase 1)
- RIOX2 (ribosomal oxygenase 2)
- JARID2 (jumonji and AT-rich interaction domain containing 2)
- KDM5D (lysine demethylase 5D)
- KDM5C (lysine demethylase 5C)
